Phenotype: ventral intermandibularis posterior
Species: Danio rerio
Database: ZFIN single-gene phenotypes, by affected structure or process
Description: Is a mandibular muscle that attaches Meckel's cartilage to the basihyal cartilage and functions in jaw opening.
Identifier: ZFA:0007048
Synonyms: intermandibularis posterior; ventral intermandibulari posterior
Parent terms: is a anatomical entity; is a muscle
Aspect: zebrafish anatomy

Genes whose perturbation gives this phenotype (10):
- edn1 (endothelin 1): (physical object quality) edn1<tf216b/tf216b> ZDB-PUB-000824-27
- psmb1 (proteasome 20S subunit beta 1): (decreased size) psmb1<hi2939Tg/hi2939Tg> ZDB-PUB-240823-2
- ext2 (exostosin glycosyltransferase 2): (shortened) ext2<to273b/to273b> ZDB-PUB-140513-351; (increased width) ext2<to273b/to273b> ZDB-PUB-140513-351
- smyd1b (SET and MYND domain containing 1b): (decreased amount) smyd1b<sa15678/sa15678> ZDB-PUB-210508-1; (decreased distribution) smyd1b<sa15678/sa15678> ZDB-PUB-210508-1
- tbx1 (T-box transcription factor 1): (absent) tbx1<tu285/tu285> ZDB-PUB-180802-10
- cyp26b1 (cytochrome P450 family 26 subfamily B member 1): (increased length) cyp26b1<b1024/b1024>; au101Tg; y1Tg ZDB-PUB-171212-10; (skeletal muscle cell mislocalised) cyp26b1<b1024/b1024>; au101Tg; y1Tg ZDB-PUB-171212-10; (determination of muscle attachment site decreased process quality) cyp26b1<b1024/b1024>; au101Tg; y1Tg ZDB-PUB-171212-10
- myo18b (myosin XVIIIB): (spatial pattern) myo18b<to27c/to27c> (AB) ZDB-PUB-161124-8
- scxa (scleraxis bHLH transcription factor a): (tendon malformed) scxa<kg170/kg170> (AB) ZDB-PUB-190518-9
- ric1 (RIC1 homolog, RAB6A GEF complex partner 1): (position) ric1<m641/m641> (AB) ZDB-PUB-200115-5; (shortened) ric1<m641/m641> (AB) ZDB-PUB-200115-5; (shortened) ric1<m713/m713> (AB) ZDB-PUB-200115-5; 3 more
- gdf3 (growth differentiation factor 3): (absent) gdf3<fb20a/fb20a> ZDB-PUB-180802-10
